GDP-mannose transmembrane transporter activity
Candida tropicalis MYA-3404, Gene Ontology annotations

Enables the transfer of a GDP-mannose from one side of a membrane to the other. GDP-mannose is a substance composed of mannose in glycosidic linkage with guanosine diphosphate.

Identifier: GO:0005458
Parent terms: is a purine nucleotide-sugar transmembrane transporter activity
Aspect: molecular function
Evidence codes: IEA electronic annotation

Genes annotated directly (1):
- VRG4 (GDP-mannose transporter): enables, IEA
